# Proteinuria

Organism: Homo sapiens
Source: Harmonizome dataset DISEASES Text-mining Gene-Disease Association Evidence Scores 2025
Set type: disease
Association: gene-disease associations from automated text-mining of biomedical literature
Measurement: association by text-mining

Genes (2093):
ALB, NPHS1, NPHS2, REN, ACE, PLA2R1, AGT, SYNPO, CRP, PIGA, HAVCR1, C3, APOL1, CST3, TGFB1, CD2AP, PGF, CD59, LRP2, THSD7A, IL6, INS, B2M, CD55, LCN2,
AMBP, COL4A3, TNF, PRTN3, ACTN4, GPT, WT1, PODXL, TRPC6, CUBN, CLCN5, OGA, FLT1, COL4A5, COL4A4, AGTR1, HP, CD4, IL1B, CCL2, SLC5A2, MPO, FN1, EDN1, IFNG,
GLA, F3, UMOD, NR3C2, F2, PTH, PLCE1, MTOR, IL10, COQ8B, INF2, ADAMTS13, CFH, TNFSF13B, EPO, KDR, CD8A, SERPINC1, FGF23, KIRREL1, SMPDL3B, FABP1, ENG, NOS3, COQ6,
SERPINE1, IL18, CCN2, NPPB, ICAM1, C5, CD19, CFP, AKT1, IL2, GC, OCRL, CD46, IL17A, COQ2, ACE2, PXDN, KL, PXDNL, VCAM1, VWF, IFNA1, CFHR5, IL1A, PLG,
APOB, CFHR1, IL4, AQP2, PDSS2, CXCL8, MYH9, HMOX1, ACTB, TLR4, TTR, GAPDH, NPPA, APOM, LMX1B, CD80, GPT2, AMN, DGKE, APOA1, NELL1, MEST, LEP, NOX4, HIF1A,
ADIPOQ, CFHR3, KNG1, C5AR1, POMC, CKB, CKMT2, CKMT1B, CD68, CKM, PTPRO, DPP4, C4A, SDC1, THBD, SMAD3, CASP3, MBL2, ATP6AP2, PTPRC, CFB, MB, PIK3CD, PIK3CG, FOXP3,
PIK3CB, PIK3CA, PPARG, AVP, MYOM2, PAX2, EGF, NLRP3, APOE, SLC12A1, MASP2, SIRT1, SLC9A3, MME, MMP9, CCL5, NFKB1, HPX, RHOA, C1S, KIT, GLP1R, SPP1, TJP1, EDNRA,
APOH, PAPPA, FCGR3B, GPX3, SAA1, HMGCR, STOX1, STAT3, CD40, CTNNB1, GCG, SELP, FCGR3A, SERPINA1, CTLA4, SAA2, GPX5, GPX6, TLR9, GPX8, BCL2, GPX2, GPX7, IGF1, SMAD2,
CD40LG, C4B, MYO1E, SMARCAL1, SERPING1, CD34, TLR7, SELE, COL18A1, XDH, CASP1, SLC12A3, EGFR, CSF3, PDSS1, JAK2, TP53, CXCL10, ITGAM, CFI, ANGPTL4, PIK3C2A, IL13, CYBB, ATP12A,
TRIM21, SRC, ATP4A, LGALS13, CD38, PECAM1, CYP3A4, PTGS2, FCGRT, CD44, PPARA, MMP2, FLT4, PDGFRB, COQ9, A2M, THY1, JUN, COQ8A, WDR73, BMP7, MAPK3, DNAH8, IFNA2, C1R,
C3AR1, SAA2-SAA4, CTSL, LDLR, CMIP, CD274, NCK1, FCAR, CD86, CDH1, EDNRB, PPARGC1A, SGPL1, TEK, FGF9, PCSK9, RET, TIMP1, AKR1B1, NUP93, FGF7, CSF1R, LPL, NFE2L2, IFNA17,
MEFV, FGF5, VEGFB, FGF20, TNFRSF13B, TNFRSF1A, CP, MASP1, CRB2, NUP107, FGF16, AFP, FGF8, FGF4, SCARB2, FGF6, FGF2, FGF22, ARHGAP24, FGF18, CDC42, FGF17, CNOT11, FGF3, TNFSF12,
SMAD7, CLU, EXT1, FGF10, SAA4, LPA, SCARB1, ITGA3, TRIAP1, ARHGDIA, PIK3C3, TLR2, KIRREL2, TIMP2, ITGAX, IFNA5, CD28, IFNA4, IFNA6, ANGPT2, IFNA10, IFNA16, IFNA21, IFNA8, IFNA14,
MYD88, IFNA7, HGF, IL5, IFNA13, AQP1, CSF2, CD5, COQ4, VEGFC, TBC1D8B, HSPG2, NCAM1, BAX, HLA-DQA1, AGRN, MT1E, HLA-A, DDN, TNFRSF13C, TRPC5, ANXA5, FCGR2B, CTNS, OSGEP,
NCF1, CYCS, IFNB1, AGTR2, COL4A1, ANGPT1, CR1, PLAT, PDGFRA, MYH14, PCNA, STAT1, CD36, PLAU, SSB, MMACHC, ILK, MMEL1, BECN1, SGK1, IGFBP7, CDH3, VTN, DPAGT1, HLA-DRB1,
HLA-G, APOC3, AHSG, G6PD, CCL3, SIX2, TFRC, SEMA3B, SELL, MTHFR, KIRREL3, CCR2, ATG5, C1GALT1, PPIG, HAMP, FGFR1, VEGFD, ORM1, CD163, INSR, AVPR2, SNRNP70, HMGB1, PDCD1,
NFKBIA, CXCL12, LCAT, HSPA5, HBA2, CYP3A5, EZR, KCNJ1, HBA1, LEPR, KANK2, PTGDS, NR3C1, GSK3B, APOA2, TP53RK, TLR3, ORM2, FCGR2A, CXCL9, CDH5, STOM, CR2, SLC5A1, TG,
NOX1, PKD1, TNFRSF25, CYBA, CLCF1, APOC2, KEAP1, LIPC, CFHR2, C1GALT1C1, CD27, HSD11B2, DUOX1, SCNN1G, CMA1, H6PD, FASLG, APOA4, APELA, COQ7, PRSS8, LGALS3, THBS1, GOT2, HLA-B,
SOD2, CORIN, TXNIP, ITGB2, TMPRSS2, HLA-DQA2, SLC2A4, EXT2, F7, PTEN, TTC21B, CYP11B2, CD24, PTX3, CALM3, CLDN1, HBEGF, APCS, CNDP1, SIRT3, PKHD1, CXCR4, NUP160, LAGE3, SNAI1,
CD69, FURIN, LAMA5, TNS2, CXCR5, ABCA1, SLC22A12, ERBB2, PTPRU, CAV1, BRAF, NRP1, PF4, DNAJB9, DNTT, CALML4, NUP133, JAK1, TLR5, FAT1, DUOX2, CALML3, CALML6, PLAUR, AGER,
CALML5, COL1A1, ERVW-1, TLN1, SLC34A1, PDGFB, FYN, ELANE, S100A4, CXCL1, SERPINA7, SLC2A2, EPAS1, CFHR4, CLDN7, NOS1, CX3CL1, CD151, APLN, ITGB1, SREBF1, CD276, CXCL16, FLT3, FOXO1,
CLCNKB, CCR5, DICER1, NUP205, PIGT, GSN, SERPINF2, NPHP1, SYK, TGFBR1, KANK1, CTSS, IL15, CYP27B1, EMP2, CXCR3, RPS6KB1, MAF, HPSE, TXN, PRL, CSH2, GCM1, ESR1, RBP4,
MIF, CDH17, CCL4, BTK, IL7, RETN, FRMD3, PRF1, IRS1, ADAM17, NID1, RETNLB, CSH1, SLC22A8, EPHA1, ELN, F9, COQ5, SCGB1A1, PRKCA, ITGB3, JAG1, MMP7, APLP1, MUC1,
CSF1, ANGPTL3, PAPPA2, PIGM, PRKCB, PKD2, PRKACG, PRKACB, IL2RA, NTRK1, PRKACA, GON7, TNFSF13, NT5E, PON1, CASP8, CTSG, AXL, ABCB1, IDO1, CD52, SLC2A9, PRKD1, TGFB2, ALK,
TNFRSF1B, ERVFRD-1, CCND1, CD63, F8, PRSS2, TNFRSF12A, F10, SLC22A6, CEACAM5, LOC102723407, OXT, TRPC3, COLEC11, EIF2AK3, CETP, MGAM, MET, GYPA, TBX21, GSR, CLCN1, ESPN, ANXA2, TNNI3,
ARG1, WNT4, SCNN1B, ENPEP, CASR, MYC, SHROOM3, RAPGEF1, XBP1, EMP1, CREB1, ICOS, GATA3, TLN2, TGFB3, SI, MPL, TGFBR2, ABL1, CD2, CNTN1, LOX, MRC1, LECT2, HLA-DQB1,
BCR, FCGR1A, SCIN, FOS, HLA-C, PCDH7, CASP9, SLC22A2, HDAC9, C5AR2, TNFSF11, COL4A6, IL22, CD22, EPHX2, ATF6, SMAD4, CD9, SMPD1, SLC3A1, NR1H4, ADA, COL1A2, ADM, IL1RN,
VCL, NQO1, RNLS, CCR7, SOCS1, TPRKB, IL9, NAMPT, CCK, TPO, CTSB, FGR, SERPINF1, SST, SLC34A3, MMP3, GSDMD, KRAS, TIE1, ERN1, RPTOR, ATG7, TNFRSF11B, FBL, STAP2,
GLB1, ANPEP, INPP5B, NCF2, OPTN, GZMB, DCN, HSPA4, TNFRSF10A, DDIT3, TRPV5, GPIHBP1, BGLAP, H3-4, H3C12, TFPI, H3-5, H3C13, CFD, OCLN, CYP24A1, LTF, CYP2C9, DAB2, DDAH1,
ERV3-1, DNASE1, UNK, SLC2A1, H3-3B, VSIG4, ELMO1, IRF5, NOTCH1, IRF7, GPX4, F2R, IL33, TRPC1, RELA, EGR1, MAPK8, NOS2, PXN, OLR1, BST1, APLNR, H2BC21, AFM, PROCR,
FOXO3, FCN2, TSC2, MMP12, ITGA2B, FGF13, CD81, CFL1, MIOX, FCN1, DNM1L, ST8SIA2, IFNAR1, ZEB2, IGFBP1, KANK4, CALR, MMP1, LYN, MAP1LC3B, GDF15, HNF1B, IKBKB, FGA, IGF2,
NES, FGF21, BCL2L1, CLDN16, MGP, DDAH2, SREBF2, SERPINB7, FUT4, LAMP1, THPO, SMAD9, CBS, SOCS3, CXCL13, DKK1, EYA1, DNASE1L3, ITGAL, KLF15, KCNA3, ARG2, RAG1, FKBP1A, SLCO6A1,
SEMA3A, IRAK1, NFATC1, ARRB1, SIRT6, PKM, KLKB1, CXCL11, NPNT, ASXL1, MAFB, TLR8, CX3CR1, C2, ADIPOR1, PDPN, IDO2, ULK1, MSN, PAX8, BSND, IL3, TGM2, LRG1, ENTPD1,
DNMT3A, TFAM, LAMP2, TGFA, MAGI2, PDGFC, NUP85, MFN2, DNAJB11, ROCK1, ARRB2, TNFRSF17, IL1R1, WNT1, COQ3, CD1D, CTSD, ALPP, STX2, WASL, SPN, FCN3, HPRT1, MMP14, TRAF6,
PPARD, GNE, HMOX2, ANLN, DNMT1, PPBP, ACHE, IL7R, IRF3, BCL6, ITGA2, WNK4, MX1, RDX, GLCCI1, STAT4, STAT5B, CES5A, NOTCH2, CLCN4, MAP3K5, CD79A, HSP90AA1, NPHP4, DROSHA,
PTK2, FAS, ATP6V1B1, APOL2, FOXD1, AHR, PROM1, PF4V1, SQSTM1, BGN, FGF1, GDNF, TSG101, COL4A2, SLAMF1, ITGA1, COMT, IGFBP3, RO60, UTS2, ANKFY1, UCP2, SLC47A1, GAS6, LAMB2,
FCER1G, PTGS1, CDKN2A, TNNT2, JAK3, SCNN1A, KRT7, ABCG2, APOA5, TET2, KITLG, DAG1, CALB1, ANXA1, UGT1A1, BSG, C1QA, CCL20, HSP90AB1, IGF1R, UGT1A4, UGT1A6, IMPDH2, TFEB, HBB,
LTA, TRPM6, GAPVD1, ST6GALNAC2, ASPG, AOC3, PARP1, UGT1A8, XPR1, NRAS, TNFAIP3, NPR1, AIM2, CAMK4, IGBP1, PDE5A, UGT1A7, MAPK1, CEACAM8, PINK1, FTH1, NCK2, GTPBP1, MMUT, STAT6,
FABP4, CTH, CXCL2, EIF2AK2, UGT1A10, TRIM8, PADI4, HAVCR2, CTRL, TYK2, GJA1, MAP1A, NOX5, CISH, STAT5A, AZGP1, ESM1, CDKN1A, TUG1, SDC4, PLA2G2A, ARNT, MYO9A, LMF1, C1QB,
BCHE, IFIH1, ITGA8, SLC4A1, CD48, BDKRB2, PIGB, COL3A1, CCR1, CDKN1C, B3GAT1, WNK1, ERBB4, NFAT5, ZEB1, G6PC3, BMP4, LOC102723996, CYP2C8, CD1C, NPHP3, PSMB8, GPC5, GANAB, ITGB4,
SALL1, CDH2, VIM, ADAM12, SOD1, TAC1, ROBO2, RICTOR, CYP2C19, CCRL2, ADCK2, ADIPOR2, CD74, CFTR, CYP1A1, HORMAD2, CD33, CYP1A2, CCR6, EGLN1, HLA-E, LCK, EZH2, JCHAIN, IRF4,
KLF4, WAS, CHI3L1, IL17F, SPHK1, SELPLG, SHC1, ALPI, CGAS, REL, HNF4A, IL6R, ALPL, ACVR2A, PDCD1LG2, SLC7A9, DES, ENO1, TIMP3, AKT2, PIGV, RAB5A, PIGR, NR1I2, MC1R,
OCA2, CCL11, NPPC, HSPB3, LHX1, LRTOMT, DUSP1, POSTN, ESR2, PRDM1, IFT140, IQGAP1, BAIAP2, DDOST, MAS1L, SH3KBP1, ASAH1, KHK, C6, CLIC5, PIGH, CD47, KLK1, ADAM10, ATF3,
C9, SERPINB2, RASA1, A1BG, FABP3, AP2M1, SLC9A1, CCL21, PRKG1, GATM, BNIP3, GP1BA, DDR1, ALG1, ATG12, IL11, RASAL1, CANX, ROS1, UCHL1, ATP7B, NPR3, RALGAPA1, GATA2, APP,
NGF, RARRES2, ZAP70, RAC1, MC5R, AGXT, RIPK3, SIGLEC1, CD209, IRS2, NKRF, TGFBI, SLC26A4, POTEF, MAPK14, SP1, ABCC2, CFL2, TLR1, TAGLN, SERPIND1, HSP90B1, ITGAE, CTRB2, EP300,
HNF1A, LRP5, BDNF, CLDN5, CTRB1, SERPINA6, NLRP1, COQ10A, GRB2, MMP8, WNT9B, SHBG, CRH, MAP2K1, CDKN1B, ICOSLG, SUCO, TERT, MOG, ACTN1, NLRP12, VDAC1, MC2R, DLL4, TF,
TYRO3, LIMS1, FGFR2, TRPC4, ALPG, NOTCH4, CLCNKA, PTPN1, ABCG1, LDLRAP1, NFASC, CYP2R1, CYP2D6, ECE2, ECE1, CYP19A1, UGT1A9, BMP2, PAX5, SEC61A1, PREP, PLCG2, ITIH4, MUSK, IRF1,
ABCC4, CADM1, CLCN3, MVK, F11, PTGER4, TBL1X, ACVRL1, CDK2, ENTPD2, IL21R, HDAC4, HERC3, RAB11A, PMM2, KLK3, IKBKG, TNFRSF8, G6PC2, PDGFA, VLDLR, GIP, KLF2, PTPN22, H2AC20,
LSM2, STX1A, PRKCSH, KLRK1, TNFRSF4, TRPV6, EIF4EBP1, SNRPB2, CXCR2, LAG3, NPY, PIGK, CTSA, GNRH1, SLC35A2, HCLS1, HYOU1, RHD, CDK4, H2AC18, CD58, IL4R, FXYD2, SOST, CPB2,
NOD2, VASN, ITGAV, PNLIP, CGB5, GHRL, ADD1, PTPN11, BCAR1, ETFDH, BCL2L11, NLRC4, EGLN2, NF2, LIPE, GGT1, RIPK1, APOC1, PYCARD, PLEK, PARVA, MAP1S, COQ10B, FIS1, CHN2,
VASH1, DKK3, CYP2B6, XPO5, PIGO, IGFBP2, MLKL, GCLC, AGO2, GPBAR1, PRDX5, PPIA, SLC22A11, RUNX1, C8B, CREM, TMC6, CA2, ISG15, FOXO4, PSG9, AICDA, RAF1, TGFBR3, MTR,
ANXA8, CTTN, EDN3, GFAP, SLC22A17, BLVRA, RUNX2, CAMP, CLDN2, MAP1B, SLC4A4, GREM1, RHEB, ACTA1, PGR, ACOX1, EGLN3, YRDC, CPVL, NEDD4L, UGT2B7, NTNG1, PLA2G10, HDAC2, SPARC,
ATF4, NOTCH3, ETS1, MMP10, HOGA1, CYP4A11, RAB4A, PSMA7, TOR1A, PIGC, RAG2, SAMD9, SLC11A2, NTN1, SLCO4C1, ASB4, SDHC, GSTM1, HSPB1, SEC63, IRAK4, CLIC6, PLEK2, CHUK, STIM1,
MCAM, FGFR4, CXCL5, PTHLH, UGCG, CGB7, SORD, RBPJ, HSD11B1, TNFSF10, ALOX5, CCN1, CBLIF, AMH, MFN1, EPB41, MLXIPL, CD70, STK11, LMNA, MAPK11, GRHPR, LRP1, CEL, PIGG,
SLK, MMP13, NCOA4, IFIT1, ALCAM, CPT1A, IFI44L, KLRD1, IL16, VASP, TNFSF4, PIGL, PLVAP, VCAN, SDCCAG8, GNAQ, CYP2E1, CYP27A1, CCL19, GUSB, IL21, EFNB2, SLCO1B1, HSPA1B, HDAC1,
DHODH, CCL7, FFAR2, ADRB2, RC3H1, ADRB1, SLC47A2, FLT3LG, ACSL4, LIF, CEBPB, CLDN19, FGB, TBP, ATP6V0A4, ADA2, EPB41L5, GH2, CLCN7, NDST1, BCORL1, RAC2, CD247, ACP5, PSG11,
SHH, STAT2, EPOR, SERPINA3, ERBB3, STUB1, DLL1, PRCP, HTRA1, FLNA, SLC27A2, NTNG2, CRLF1, TFF3, SPHK2, TMEM11, EPRS1, KLF6, PLIN2, EFNB1, LGALS1, CD7, ELAVL1, S1PR2, COL17A1,
SOD3, MDM2, GH1, LGALS9, EEA1, UNC13B, SIRPA, ANG, IRF8, GGTLC3, LYZ, IL37, MSTN, IL10RA, SETD7, SLC22A9, NRP2, GDF2, GPC1, SMAD6, PDE3B, FGFR3, EXOSC10, PLGRKT, CYP7A1,
U2AF1, PIGN, PODXL2, LMNB1, IL3RA, INVS, HAS2, KLRC1, KCNN4, WNT5A, MBP, RPS6, HSPD1, TCF21, IFI16, GPER1, HLA-DPA1, SLC26A5, PTK2B, VPS33B, ITGA4, CNTNAP1, HSPA8, ADD3, HPGDS,
NID2, ENPP1, LRBA, CCL17, CRK, GNLY, SERPINH1, IL18BP, EMCN, IL2RB, ALDH7A1, HLA-DPB1, PLTP, MANF, LAP3, ENO2, TSC1, TNFRSF9, AQP3, EIF5B, RABIF, CXCR1, FLNB, COX4I1, PPIF,
LRP6, BDKRB1, CLEC4C, CDH16, CYP11A1, FSTL3, ACTA2, LRRC7, ZHX3, ANK1, EIF2S1, AR, VNN1, RENBP, GHR, SNRPD1, ABCG5, DACH1, GABARAPL1, CPT2, TWIST1, SLC15A4, IL17RA, UCP1, SH2B3,
F5, ITSN2, TCN2, MMADHC, PTGES, CTSC, VIPAS39, LAMB1, CXCR6, TTN, LY6E, ATM, PSG4, FBN1, NCF4, TMSB4X, SLC7A7, FST, RAB38, TREM1, KCNN3, GREM2, IDH1, ITPR1, GUCA2B,
SLC15A2, EDN2, BANK1, SRGAP2, IL38, MAP3K7, PRKCI, C1QC, HADHA, RARA, MAPK12, NF1, NPR2, CD1B, ALMS1, TAGLN3, LGALS4, PDGFD, DNASE2, SLC6A19, CSF3R, ADCK1, BLK, GALNT2, SULT1A3,
NELFCD, SOAT1, NUP37, HDAC6, SRY, THBS2, ACACB, MAVS, ATG3, C1QBP, CAMLG, NEK8, CD93, FADD, RPS6KB2, RGN, LAMC1, YWHAZ, MFF, TNFRSF10B, GCLM, ACO1, JMJD6, CREBBP, TBK1,
PLEC, DNAL1, ATP7A, NFATC2, KCNMA1, LMBRD1, MC4R, SOX9, CDKN3, WDR19, GLIS2, GFPT1, LILRB1, WTIP, DGCR8, CLEC7A, HSPB2, MAPK13, CD3E, SRF, GM2A, KDM6A, PIGY, GCK, HCAR2,
CXCL6, APTX, IGLL5, CAPZA2, AGXT2, KRT18, TPMT, CITED1, ICAM3, MPV17, PIEZO1, BIRC5, IDH2, CCL14, GRN, WNT3A, TAGLN2, AMY1B, SPRY1, RORC, PTGER3, TRPV1, MLST8, IFI44, SMURF1,
CD1A, ACKR2, FBLN1, MCL1, HRAS, HTRA4, LPCAT3, APAF1, FPR2, EPCAM, SIRT7, CCNL2, PSG1, SMAD5, PAEP, TRPV4, GABARAPL2, CAPZA1, SULT1A4, AMY2A, WDR11, LGALS9C, PCSK6, OSCAR, FOLR1,
ATP2B1, PLA2G7, CYP2J2, SETBP1, KMO, CD1E, S1PR5, PGC, SKIL, PSTPIP1, AMPD2, ZRSR2, DAO, P2RY12, AIRE, LUM, ITGB6, MAP1LC3A, DEPTOR, PI3, UGT2B17, PGM1, SRSF2, ARF6, KIR2DL1,
CAPN1, TYMP, KAT2B, AMY2B, IGLL1, CEBPA, GLS2, NFE2, H4C6, RELB, HBE1, SERPINA4, LGALS9B, PTGIS, BMP1, RSAD2, DMD, CUL3, BST2, PSG6, EHD3, CABIN1, UGT2B4, SLC40A1, CARD9,
GFPT2, ADCK5, SLC7A13, PCSK5, S100A12, SCN10A, RBMS1, SESN2, BRCA1, INPPL1, RAPGEF4, RHO, IAPP, SLC12A2, SLC14A2, DNM2, CRYZ, DHFR, PDK4, GADD45B, PRDX2, IL23A, PNPLA2, PTH1R, NPC1L1,
IQCB1, ISCU, TFPI2, PSG7, KCMF1, SLC13A1, ZHX1, DNM1, IRF9, ITPR3, HSPA9, PLA2G4A, GSTP1, CD6, ITGA5, ST6GAL1, SLC17A3, AIF1, OSGEPL1, GP6, DIABLO, PNMA3, CS, CDK5, TFE3,
PRKN, PZP, PHEX, CAMKK2, CBL, UGT1A5, ITK, TMEM234, UGGT1, SH2D2A, ERAP2, PGAP1, LIPG, ADORA1, LIMK1, OFD1, CALCR, PRKCD, RAB27A, IL33R, MFGE8, CC2D2A, TNFRSF14, BNIP3L, UTRN,
STK39, PDE4A, AXIN1, SIRT4, S1PR1, GRK2, PSG8, UGT2B11, IL6ST, SDHB, TNFAIP6, CAVIN1, GSTA1, DKC1, LDHA, H4C7, TAC3, RLN2, CA9, SYNJ1, BSCL2, TSC22D3, NAGA, PHB2, HABP2,
UGT1A3, CD200, FOXC1, RMND1, P2RY11, SLIT3, INSM2, AGTRAP, ABCC8, DNMT3B, UGT2A3, LEF1, SNAI2, MTTP, NTRK2, ARSL, ALG8, ROBO4, TINAG, TNIP1, TCHP, CCL22, AZU1, PLCG1, YWHAB,
DHFR2, TIGIT, IL1RAP, IKZF1, DPEP1, IGFBP5, TOR1B, RXFP1, CYP11B1, PPP3CA, F12, XIAP, OSBPL7, RPL17, C4BPA, GINS2, ADORA2A, FGG, KLK2, ACO2, PRDX3, EXOC4, FLNC, DZIP1L, ATG14,
EGFL7, MYO7B, IFIT3, TDO2, TLR6, GATA1, F11R, ROCK2, DLL3, IFNK, BMPR2, PATJ, LGALS3BP, CD72, IFNGR1, KCNQ1, ESRRA, CD53, HIF3A, BMP6, ATG13, B4GALT1, SLIT2, SLC5A11, DUSP12,
LY96, KCNJ11, S100B, ANGPT4, VIP, MAOA, BCS1L, PGK1, UGT2A2, GSDMA, ANAPC5, MAPT, ST14, ADD2, LYVE1, PTPRN, VHL, IFNAR2, PRKAG2, STING1, DNPEP, MS4A1, PRSS3, ZHX2, LTBR,
SIRT2, PPP3R1, UGT2B10, TUBB, CYP4B1, SOX2, TUB, RB1CC1, NOP10, SH3BP5, RAPGEF3, SBDS, NT5C, CHGA, GJA5, ADORA2B, MCTP2, CD83, CNDP2, UNC93B1, KRT19, IL34, ALAD, ACAN, SYNJ2,
UGT2B28, ETHE1, CCNA2, CCDC6, CRELD2, SLC39A14, KIF5B, OSM, CYP1B1, SLC30A8, NUBP2, CENPB, LNPEP, TRPM7, INHBA, PSG2, ACKR1, CYGB, SLC37A4, DNTTIP2, VAV2, QPRT, CD79B, PYY, PIK3R2,
POU5F1, PLXNA1, MAG, CLVS1, CALHM6, CLEC4E, RPGRIP1L, HOXB7, ANK3, MERTK, PCSK1, NCR1, SHPK, TXNDC9, S1PR3, GIPC1, PROS1, GPAA1, AKT3, TNFRSF6B, ACTN3, HMGA2, DAAM2, SOSTDC1, PDZK1,
ANO1, ATG16L1, TJP2, KLF5, CD82, IL2RG, MBTPS1, MYH10, STARD13, ZFP36, ALOX15, ZMPSTE24, HSH2D, PSMB9, ANXA7, TCF7L2, CDK1, GPC3, RARRES1, ACADM, S100A9, FOXC2, RGS5, WDR4, KRT8,
PPP1R12A, S100A8, ACR, CLTRN, YBX1, CCNI, SLC22A7, PTGER1, MAOB, WNT7B, KCNJ10, IFI27, CLCN6, ORAI1, EHHADH, EXOC5, NPM1, AHI1, FNDC5, DDR2, PCK1, FYB1, H2BC15, MRGPRD, ADCYAP1,
DVL1, PCK2, CERK, SCAP, NEU1, LILRB2, FRAS1, CMKLR1, NFKB2, SCD, INHA, UGT2B15, FGF19, PAX6, KLF10, SLC13A3, SPTB, SLC39A8, ASIC2, HFE, DST, BPI, PRSS1, PHC3, CEP290,
SIX1, AFF3, FASN, HEY1, KIR2DL4, DENR, AQP11, PSAP, SPON2, RGS2, PPAN-P2RY11, DGAT1, NRF1, CDH13, ARHGAP1, PDCD4, ITLN1, FSCN1
